Kinase: PRKG2 (protein kinase cGMP-dependent 2)
Species: Homo sapiens
Database: KEA3, prePPI library
Content: binding partners predicted by PrePPI

Interacting proteins (359):
AAK1, ABL1, ABL2, ABTB2, AKT1, AKT2, AKT3, ALK, ANKAR, ANKEF1, ANKK1, ANKMY2, ANKRD31, ANKRD34A, ANKRD34B, ANKRD37, ANKRD50, ANKRD65, ANKS4B, ANKS6, ARAF, ASB10, ASB12, ASB14, ASB15,
ASB4, ASZ1, AURKA, BCORL1, BMPR1B, BMPR2, BMX, BRAF, BRSK1, BRSK2, BTK, BTRC, BUB1B, CAMK1, CAMK1D, CAMK1G, CAMK2A, CAMK2D, CAMK2G, CAMKK1, CAMKK2, CAMKV, CASK, CCNA2, CCNB1,
CCND1, CCND3, CDC42BPA, CDC42BPB, CDC42BPG, CDK1, CDK10, CDK11A, CDK11B, CDK15, CDK16, CDK2, CDK4, CDK5R1, CDK5R2, CDK7, CDK8, CDK9, CDKL1, CDKL2, CDKL3, CDKL5, CDKN2A, CHEK1, CHUK,
CILK1, CIT, CNGA2, CNGA4, COBL, CSK, CSNK1A1, CSNK1D, CSNK1E, CSNK1G1, CSNK1G3, CSNK2A1, CSNK2A2, CSNK2A3, DAPK1, DAPK2, DAPK3, DCLK1, DCLK2, DDR2, DSTYK, DYNC1I2, DYRK1A, DYRK1B, EGFR,
EIF2AK2, EP300, EPHA4, ERBB2, ERBB3, ERBB4, ERN1, ESPNL, EZR, FBXO25, FEM1A, FGFR2, FYN, GNAO1, GNAQ, GNAS, GNB4, GRB2, GRK1, GRK2, GRK4, GRK5, GSK3A, GSK3B, GUCY2F,
HCK, HDAC1, HDAC2, HIPK2, HIPK3, HSP90AA1, HSP90AB1, IBTK, IGF1R, IKBKB, IKBKE, ILK, INVS, IRAK1, ITK, JAK1, JAK2, KALRN, KIDINS220, KIT, KSR1, LASP1, LATS1, LATS2, LCK,
LIMK1, LIMK2, LRRK1, LYN, MADD, MAK, MAP2K1, MAP2K2, MAP2K3, MAP2K5, MAP2K7, MAP3K1, MAP3K10, MAP3K11, MAP3K12, MAP3K13, MAP3K14, MAP3K19, MAP3K2, MAP3K20, MAP3K21, MAP3K3, MAP3K4, MAP3K5, MAP3K7,
MAP3K8, MAP4K1, MAP4K2, MAP4K4, MAP4K5, MAPK10, MAPK12, MAPK13, MAPK14, MAPK15, MAPK3, MAPK6, MAPK7, MAPK8, MAPK8IP3, MAPKAPK2, MAPKAPK5, MARK1, MARK2, MARK3, MARK4, MAST1, MAST2, MAST3, MAST4,
MASTL, MATK, MELK, MKNK1, MKNK2, MYLK, MYLK2, MYO3A, MYO3B, NEDD4, NEK10, NEK11, NEK3, NEK4, NEK6, NEK8, NEK9, NFKBID, NFKBIZ, NIM1K, NLK, NPR1, NPR2, NRBP1, NRK,
NUAK1, NUAK2, OBSCN, OSBPL1A, OXSR1, PAK1, PAK2, PAK3, PAK4, PAK5, PBK, PDGFRB, PDPK1, PHKG1, PHKG2, PIK3R4, PIM1, PKM, PKN1, PKN2, PKN3, PLA2G6, PLCB3, PLK1, PLK3,
PLK4, PLK5, PPP1R12A, PPP1R12B, PPP1R16A, PPP1R27, PRKAA1, PRKAA2, PRKACA, PRKACB, PRKACG, PRKAR1A, PRKAR1B, PRKAR2A, PRKAR2B, PRKCA, PRKCB, PRKCD, PRKCE, PRKCG, PRKCH, PRKCI, PRKCQ, PRKCZ, PRKD1,
PRKD2, PRKD3, PRKG1, PRKG2, PRKX, PSKH1, PSKH2, PTK7, PTS, RAF1, RAPGEF3, RBBP4, RET, RIPK1, RIPK2, RIPK3, ROCK1, ROCK2, RPS6KA1, RPS6KA2, RPS6KA3, RPS6KA4, RPS6KA5, RPS6KA6, RPS6KB1,
RPS6KB2, SCYL1, SCYL2, SGK1, SGK3, SIK1, SIK3, SLF1, SMAD3, SMAD4, SNRK, SPEG, SRC, SRPK1, SRPK2, STAT1, STK11, STK17A, STK17B, STK24, STK25, STK26, STK3, STK32B, STK32C,
STK35, STK36, STK4, STYK1, TAOK1, TAOK3, TEC, TGFBR1, TGFBR2, TLK1, TLK2, TNK2, TNNI3K, TRIB1, TRIB2, TRIB3, TRIO, TRPA1, TSSK1B, TSSK2, TSSK4, TSSK6, TTK, ULK1, ULK2,
ULK4, UNC119, WDR77, WNK2, YES1, YWHAB, YWHAE, YWHAQ, YWHAZ
